# Turner Syndrome

Organism: Homo sapiens
Source: DisGeNET, all sources
Class: Disease or Syndrome

Score 0.3 or more (5):
- GH1 (growth hormone 1)
- SOD1 (superoxide dismutase 1)
- CAT (catalase)
- NOS2 (nitric oxide synthase 2)
- SOD2 (superoxide dismutase 2)

Score 0.1 to 0.3 (3):
NR5A1, SHOX, SRY

Score below 0.1, mostly text-mined (154):
IGF1 GHR AMH AR IGFBP3 WT1 HTC2 BRD2 RPS4X TP53 TPO XIC EFHC2 DMRT1 ESR1 MTHFR VDR XIST ZFY CD38 MAP3K1 SOX9 TG KDM6A PTPN22
NR0B1 ARSL DAZ1 DMD F2R GAPDH HLA-A NT5E TNFRSF11B POMC PTPN1 RPS2 RPS4Y1 SHBG SSRP1 TIMP1 NR1I2 NIPBL SLC52A2 HT PWAR1 AFP AMELX XIAP APOA1
ASAH1 BDNF BGN SERPING1 CDK4 CDX2 COX8A CRP CSF2 CSF2RA CTLA4 CYP19A1 CYP21A2 EGFR FANCA FGF9 GART GCG GCH1 GDF9 GLS GNAS GRB10 NR3C1 H2AX
HLA-C HLA-DRB1 IFNA1 IFNA13 IGF2 IGFALS IL3 IL3RA INS INPPL1 ANOS1 KIT KRAS LPA MAOB MBL2 MCL1 MMP1 MTR MYO9B MYOD1 PAPPA PCYT1A PGD POU5F1
PTH RAD21 RARRES2 RFC1 RS1 SCN5A SLC6A8 SOS1 SOS2 SOX3 SRD5A2 STAR STATH SULT2A1 VAMP7 TIMP3 TSHB TSHR TYMS UTY VEGFA VWF ZFX MOGS USP9X
SMC1A SLC4A4 SOCS2 MBD2 SMC3 PPIG ADIPOQ BCL2L11 MAMLD1 PAICS DMRT2 MLC1 ZFPM2 SPIDR PHPT1 LGALS13 SOX8 FOXP3 PPP2R3C LHX9 ZFAT DHX37 VSPA DYNC2I2 RBM45
NDUFS7 POU5F1P3 POU5F1P4 CERNA3

UMLS: C0041408
